Ino80 complex
Candida parapsilosis CDC317, Gene Ontology annotations

A multisubunit protein complex that contains the Ino80p ATPase; exhibits chromatin remodeling activity.

Identifier: GO:0031011
Synonyms: INO80 chromatin remodeling complex
Parent terms: is a INO80-type complex; part of nuclear chromosome
Aspect: cellular component
Evidence codes: IEA electronic annotation

Genes annotated directly (2):
- CPAR2_106020 (uncharacterized protein): part of, IEA
- HTA3 (histone H2AZ): part of, IEA
